# MAML1 (mastermind like transcriptional coactivator 1)

Organism: Homo sapiens
Source: TransmiR v3, ChIP-seq

Level 1: binding at a predicted promoter (156):
hsa-let-7a-1, hsa-let-7a-2, hsa-let-7d, hsa-let-7f-1, hsa-mir-100, hsa-mir-10396a, hsa-mir-103a-1, hsa-mir-10401, hsa-mir-10526, hsa-mir-1184-1, hsa-mir-12122, hsa-mir-12136, hsa-mir-1237, hsa-mir-1243, hsa-mir-1255a, hsa-mir-125b-1, hsa-mir-129-2, hsa-mir-1293, hsa-mir-1302-5, hsa-mir-1305, hsa-mir-149, hsa-mir-151a, hsa-mir-181a-2, hsa-mir-181b-2, hsa-mir-181c,
hsa-mir-181d, hsa-mir-1908, hsa-mir-190b, hsa-mir-1910, hsa-mir-203b, hsa-mir-211, hsa-mir-221, hsa-mir-222, hsa-mir-2278, hsa-mir-23a, hsa-mir-23b, hsa-mir-24-1, hsa-mir-24-2, hsa-mir-27a, hsa-mir-27b, hsa-mir-301a, hsa-mir-30a, hsa-mir-3122, hsa-mir-3124, hsa-mir-3128, hsa-mir-3159, hsa-mir-3173, hsa-mir-3193, hsa-mir-3196, hsa-mir-328,
hsa-mir-33b, hsa-mir-3605, hsa-mir-3614, hsa-mir-3619, hsa-mir-3646, hsa-mir-3648-1, hsa-mir-3648-2, hsa-mir-3649, hsa-mir-3657, hsa-mir-3660, hsa-mir-378a, hsa-mir-378h, hsa-mir-3922, hsa-mir-3927, hsa-mir-4260, hsa-mir-4276, hsa-mir-4279, hsa-mir-4285, hsa-mir-4322, hsa-mir-4420, hsa-mir-4425, hsa-mir-4483, hsa-mir-4492, hsa-mir-4505, hsa-mir-4507,
hsa-mir-4511, hsa-mir-4515, hsa-mir-4530, hsa-mir-4537, hsa-mir-4538, hsa-mir-4539, hsa-mir-454, hsa-mir-4645, hsa-mir-4650-1, hsa-mir-4663, hsa-mir-4669, hsa-mir-4672, hsa-mir-4674, hsa-mir-4691, hsa-mir-4737, hsa-mir-4761, hsa-mir-4767, hsa-mir-4803, hsa-mir-484, hsa-mir-489, hsa-mir-5004, hsa-mir-5196, hsa-mir-548aq, hsa-mir-548s, hsa-mir-548u,
hsa-mir-548v, hsa-mir-554, hsa-mir-567, hsa-mir-5684, hsa-mir-5689, hsa-mir-5690, hsa-mir-5700, hsa-mir-577, hsa-mir-5787, hsa-mir-601, hsa-mir-603, hsa-mir-604, hsa-mir-6076, hsa-mir-6081, hsa-mir-6090, hsa-mir-612, hsa-mir-6134, hsa-mir-619, hsa-mir-6504, hsa-mir-6506, hsa-mir-6510, hsa-mir-6516, hsa-mir-653, hsa-mir-661, hsa-mir-670,
hsa-mir-6724-1, hsa-mir-6724-3, hsa-mir-6730, hsa-mir-6754, hsa-mir-6762, hsa-mir-6772, hsa-mir-6775, hsa-mir-6777, hsa-mir-6825, hsa-mir-6862-2, hsa-mir-6863, hsa-mir-6875, hsa-mir-6883, hsa-mir-6888, hsa-mir-711, hsa-mir-7113, hsa-mir-7150, hsa-mir-7155, hsa-mir-759, hsa-mir-7706, hsa-mir-7844, hsa-mir-7850, hsa-mir-7854, hsa-mir-7976, hsa-mir-8057,
hsa-mir-8066, hsa-mir-8082, hsa-mir-938, hsa-mir-9898, hsa-mir-9903, hsa-mir-9986

Level 2: binding at a promoter supported by high-throughput data (42):
- hsa-let-7a-3
- hsa-let-7b
- hsa-mir-135b
- hsa-mir-203a
- hsa-mir-21
- hsa-mir-2117
- hsa-mir-29b-2
- hsa-mir-29c
- hsa-mir-30b
- hsa-mir-30d
- hsa-mir-3146
- hsa-mir-3192
- hsa-mir-33a
- hsa-mir-4435-1
- hsa-mir-4435-2
- hsa-mir-4485
- hsa-mir-4506
- hsa-mir-4512
- hsa-mir-4640
- hsa-mir-4657
- hsa-mir-4673
- hsa-mir-4763
- hsa-mir-5692b
- hsa-mir-5702
- hsa-mir-584
- hsa-mir-614
- hsa-mir-639
- hsa-mir-640
- hsa-mir-6766
- hsa-mir-6769b
- hsa-mir-6783
- hsa-mir-6802
- hsa-mir-6803
- hsa-mir-6804
- hsa-mir-6814
- hsa-mir-6827
- hsa-mir-6886
- hsa-mir-6892
- hsa-mir-7974
- hsa-mir-8085
- hsa-mir-936
- hsa-mir-937
